PLAT (Homo sapiens): relations recorded in MSigDB transcription factor motif sets

PLAT has its expression controlled by MAZ; NR1H4; PAX4; SP1; SPI1.